IER2 (Homo sapiens): relations recorded in MSigDB transcription factor motif sets

IER2 has its expression controlled by ELK1; GTF2A1; GTF2A2; SRF; YY1.